# glycerol kinase activity

Organism: Drosophila melanogaster
Source: Gene Ontology annotations
Aspect: molecular function
Evidence codes: IBA biological aspect of ancestor; IEA electronic annotation; IKR key residues; IMP mutant phenotype; ISS sequence or structural similarity

Catalysis of the reaction: ATP + glycerol = sn-glycerol 3-phosphate + ADP + 2 H+.

Genes annotated directly (3):
- Gk1 (Glycerol kinase 1): enables, IMP PMID:22427807; IEA; IBA; ISS PMID:16545593
- CG8298 (uncharacterized protein): enables, IEA
- Gk2 (Glycerol kinase 2): enables, IMP PMID:22427807; IEA; IBA; ISS PMID:16545593

Shown not to apply (3):
- CG8298 : enables, IKR PMID:16545593
- CG1271 (uncharacterized protein): enables, IKR PMID:16545593
- mri (mrityu): enables, IKR PMID:16545593

Identifier: GO:0004370
Parent terms: is a kinase activity; is a phosphotransferase activity, alcohol group as acceptor
